Organism: Homo sapiens
Source: miEAA, miRTarBase mature

microRNAs (1):
- hsa-miR-421

microRNA set: ATP6V0C
